Organism: Candida albicans SC5314
Source: Gene Ontology annotations
Aspect: biological process
Evidence codes: IDA direct assay; IEP expression pattern; IGI genetic interaction; IMP mutant phenotype

Genes annotated directly (316):
- ABD1: acts upstream of or within, IMP PMID:12477801
- ACE2: acts upstream of or within, IMP PMID:20041210
- ADA2: acts upstream of or within, IMP PMID:16552442; IMP PMID:19279142
- ADO1: acts upstream of or within, IMP PMID:19623926
- ADR1: acts upstream of or within, IDA PMID:37791798
- AGE3: acts upstream of or within, IMP PMID:20140196; IMP PMID:20700541
- AHR1: acts upstream of or within, IMP PMID:20041210
- ALG7: acts upstream of or within, IMP PMID:17604452
- ALT1: acts upstream of or within, IMP PMID:17604452
- AMO2: acts upstream of or within, IMP PMID:17604452
- APL2: acts upstream of or within, IMP PMID:17604452
- ARC15: acts upstream of or within, IMP PMID:17604452
- ARC18 (Arc18p): acts upstream of or within, IMP PMID:17604452
- ARC19: acts upstream of or within, IMP PMID:17604452
- ARC35: acts upstream of or within, IMP PMID:17604452
- ARF2: acts upstream of or within, IMP PMID:17604452; IMP PMID:19623926
- ARG81: acts upstream of or within, IMP PMID:20041210
- ARL1: acts upstream of or within, IMP PMID:17604452
- ARO1: acts upstream of or within, IMP PMID:39918333
- ARP2: acts upstream of or within, IMP PMID:17604452; IMP PMID:20141603
- ARP3: acts upstream of or within, IMP PMID:17604452
- ARP8: acts upstream of or within, IMP PMID:17604452
- ARV1: acts upstream of or within, IMP PMID:40801327
- ATG1: acts upstream of or within, IMP PMID:39722442
- ATG9: acts upstream of or within, IMP PMID:39722442
- AUR1: acts upstream of or within, IMP PMID:17604452
- BCK1: acts upstream of or within, IMP PMID:20140194
- BMS1 (GTPase): acts upstream of or within, IMP PMID:17604452
- BOI2 (Boi2p): acts upstream of or within, IMP PMID:17604452
- BUB1: acts upstream of or within, IMP PMID:17604452
- BUB2: acts upstream of or within, IMP PMID:17604452
- C1_06760C_A: acts upstream of or within, IMP PMID:17604452
- CAALFM_C103750WA: acts upstream of or within, IMP PMID:38786671
- CAALFM_C104120CA: acts upstream of or within, IMP PMID:17604452
- CAALFM_C110820CA: acts upstream of or within, IMP PMID:17604452
- CAALFM_C111000CA: acts upstream of or within, IMP PMID:17604452
- CAALFM_C111930WA: acts upstream of or within, IMP PMID:36262330
- CAALFM_C114190CA: acts upstream of or within, IMP PMID:17604452
- CAALFM_C114250CA: acts upstream of or within, IMP PMID:17604452
- CAALFM_C200770WA: acts upstream of or within, IMP PMID:17604452
- CAALFM_C203830WA: acts upstream of or within, IMP PMID:17604452
- CAALFM_C207280WA: acts upstream of or within, IMP PMID:17604452
- CAALFM_C209860CA: acts upstream of or within, IMP PMID:17604452
- CAALFM_C401090CA: acts upstream of or within, IMP PMID:17604452
- CAALFM_C405010WA: acts upstream of or within, IMP PMID:17604452
- CAALFM_C405230CA: acts upstream of or within, IMP PMID:17604452
- CAALFM_C504120CA: acts upstream of or within, IMP PMID:17604452
- CAALFM_C504530WA: acts upstream of or within, IMP PMID:17604452
- CAALFM_C603330CA: acts upstream of or within, IMP PMID:17604452
- CAALFM_C701170CA: acts upstream of or within, IMP PMID:17604452
- CAALFM_C701430CA: acts upstream of or within, IMP PMID:17604452
- CAALFM_CR00130CA: acts upstream of or within, IMP PMID:17604452
- CAALFM_CR00650WA: acts upstream of or within, IMP PMID:17604452
- CAALFM_CR01220WA: acts upstream of or within, IMP PMID:17604452
- CAALFM_CR01260WA: acts upstream of or within, IMP PMID:17604452
- CAALFM_CR02510WA: acts upstream of or within, IMP PMID:20041210
- CAALFM_CR02800CA: acts upstream of or within, IMP PMID:17604452
- CAALFM_CR09190CA (uncharacterized protein): acts upstream of or within, IMP PMID:17604452
- CAP1: acts upstream of or within, IMP PMID:9922230; IMP PMID:20041210; IMP PMID:22615278
- CAR2: acts upstream of or within, IDA PMID:17604452
- CAS4: acts upstream of or within, IMP PMID:18843050
- CAS5 (Cas5p): acts upstream of or within, IMP PMID:16552442; IMP PMID:20041210; IMP PMID:20140194
- CBK1: acts upstream of or within, IMP PMID:18843050; IMP PMID:20140194
- CCC2: acts upstream of or within, IMP PMID:40589096
- CCN1: acts upstream of or within, IMP PMID:17604452
- CCT3: acts upstream of or within, IMP PMID:17604452
- CCT6: acts upstream of or within, IMP PMID:17604452
- CCT8: acts upstream of or within, IMP PMID:17604452
- CDC37: acts upstream of or within, IMP PMID:17604452
- CDR1: acts upstream of or within, IGI with CGD:CAL0000532, CGD:CAL0003382 PMID:12874310; IGI PMID:14665469; IEP PMID:21474609; IMP PMID:19393219; 5 more
- CDR2: acts upstream of or within, IMP PMID:17604452; IEP PMID:21474609; IGI with CGD:CAL0005016, CGD:CAL0000532 PMID:12874310
- CEK1: acts upstream of or within, IMP PMID:17604452
- CET1 (polynucleotide 5'-phosphatase): acts upstream of or within, IMP PMID:12477801
- CKA2 (casein kinase 2 catalytic subunit): acts upstream of or within, IMP PMID:15813744
- CKB1: acts upstream of or within, IMP PMID:20140194
- CKB2 (casein kinase 2 regulatory subunit): acts upstream of or within, IMP PMID:20140194
- CLA4: acts upstream of or within, IMP PMID:20140194
- CLB2: acts upstream of or within, IMP PMID:17604452
- CLN3: acts upstream of or within, IMP PMID:17604452
- CMD1: acts upstream of or within, IMP PMID:17604452
- CMP1: acts upstream of or within, IMP PMID:12753189; IMP PMID:16195452; IMP PMID:17604452; IMP PMID:19649312
- CNB1: acts upstream of or within, IMP PMID:16195452; IMP PMID:19649312
- CNS1: acts upstream of or within, IMP PMID:17604452
- CNT: acts upstream of or within, IMP PMID:17604452; IMP PMID:19623926
- COQ5: acts upstream of or within, IMP PMID:17604452
- CPH2: acts upstream of or within, IMP PMID:22365851
- CRZ1: acts upstream of or within, IMP PMID:15557662; IMP PMID:19649312; IMP PMID:20041210
- CTA1: acts upstream of or within, IMP PMID:17604452
- CTA2: acts upstream of or within, IGI PMID:39121069
- CTA24: acts upstream of or within, IGI PMID:39121069
- CTA26: acts upstream of or within, IGI PMID:39121069
- CWT1: acts upstream of or within, IMP PMID:19908200
- CYR1: acts upstream of or within, IMP PMID:14506030
- DAG7: acts upstream of or within, IMP PMID:17604452
- DFG5: acts upstream of or within, IMP PMID:18765290
- DIP2: acts upstream of or within, IMP PMID:19623926
- DIP5: acts upstream of or within, IMP PMID:17604452
- DPB4: acts upstream of or within, IMP PMID:38535230; IMP PMID:39207097
- DRS1: acts upstream of or within, IMP PMID:17604452
- EBP7: acts upstream of or within, IMP PMID:17604452
- EFG1: acts upstream of or within, IMP PMID:22422573
- EFT2: acts upstream of or within, IDA PMID:10428815
- ENP2 (ribosome biosynthesis protein): acts upstream of or within, IMP PMID:17604452
- ERB1: acts upstream of or within, IMP PMID:17604452
- ERG1: acts upstream of or within, IMP PMID:16607011; IMP PMID:17604452
- ERG11: acts upstream of or within, IMP PMID:15155210; IMP PMID:15611610; IMP PMID:17604452; IEP PMID:21474609
- ERG13: acts upstream of or within, IMP PMID:17604452
- ERG2 (C-8 sterol isomerase): acts upstream of or within, IMP PMID:17604452
- ERG24 (delta(14)-sterol reductase): acts upstream of or within, IMP PMID:17604452
- ERG251 (Erg251p): acts upstream of or within, IMP PMID:39078851
- ERG27 (3-keto-steroid reductase): acts upstream of or within, IMP PMID:17604452
- ERG3: acts upstream of or within, IMP PMID:16127034
- ERG6: acts upstream of or within, IMP PMID:17604452
- ESP1: acts upstream of or within, IMP PMID:17604452
- FAS1: acts upstream of or within, IMP PMID:17604452; IMP PMID:37369212
- FBA1: acts upstream of or within, IMP PMID:39153276
- FCR1: acts upstream of or within, IMP PMID:9864335
- FCY21 (purine-cytosine permease): acts upstream of or within, IMP PMID:17604452
- FET31: acts upstream of or within, IMP PMID:17604452
- FMO1: acts upstream of or within, IMP PMID:17604452
- FMP45: acts upstream of or within, IMP PMID:17604452
- FRS1: acts upstream of or within, IMP PMID:17604452
- FTR1: acts upstream of or within, IMP PMID:40589096
- FUR1: acts upstream of or within, IMP PMID:17604452
- GAL102: acts upstream of or within, IMP PMID:17604452
- GAR1: acts upstream of or within, IMP PMID:17604452
- GCN5: acts upstream of or within, IMP PMID:17604452
- GCY1: acts upstream of or within, IMP PMID:17604452
- GDA100: acts upstream of or within, IMP PMID:17604452
- GDE1: acts upstream of or within, IMP PMID:17604452
- GFA1: acts upstream of or within, IDA PMID:12054050
- GIN4: acts upstream of or within, IMP PMID:20140194
- GIS2: acts upstream of or within, IMP PMID:20041210
- GLN3: acts upstream of or within, IMP PMID:20041210
- GLN4: acts upstream of or within, IDA PMID:38402621
- GPC1: acts upstream of or within, IMP PMID:38072057
- GSC1: acts upstream of or within, IMP PMID:8757860; IMP PMID:9371352; IMP PMID:16048935; IMP PMID:17604452; 3 more
- GSL1: acts upstream of or within, IEP PMID:21474609
- GZF3: acts upstream of or within, IMP PMID:20041210
- HAP31: acts upstream of or within, IMP PMID:20041210
- HAP5: acts upstream of or within, IMP PMID:22365851
- HFL1: acts upstream of or within, IMP PMID:38535230; IMP PMID:39207097
- HGT1: acts upstream of or within, IEP PMID:10612724
- HGT7: acts upstream of or within, IMP PMID:17604452
- HMA1: acts upstream of or within, IMP PMID:38587411
- HMG1: acts upstream of or within, IMP PMID:17604452
- HNM1: acts upstream of or within, IMP PMID:17604452
- HSL1: acts upstream of or within, IMP PMID:20140194
- HSP90 (Hsp90 family chaperone): acts upstream of or within, IMP PMID:16195452; IMP PMID:19196973; IMP PMID:19649312; IMP PMID:22365851; 1 more
- HST7: acts upstream of or within, IMP PMID:20140194
- HXK1: acts upstream of or within, IMP PMID:40996045
- HYM1: acts upstream of or within, IMP PMID:18843050
- IAH1 (isoamyl acetate-hydrolyzing esterase): acts upstream of or within, IMP PMID:17604452
- IME2: acts upstream of or within, IMP PMID:17604452
- IMH3: acts upstream of or within, IMP PMID:11119495; IMP PMID:15034753; IMP PMID:9079920; IMP PMID:15665003
- IPT1: acts upstream of or within, IMP PMID:16048959
- IRE1: acts upstream of or within, IMP PMID:20140194; IMP PMID:33403715
- ISW2: acts upstream of or within, IMP PMID:20041210
- ISY1: acts upstream of or within, IMP PMID:17604452
- KAP120: acts upstream of or within, IMP PMID:17604452
- KEM1: acts upstream of or within, IMP PMID:15813744
- KIC1: acts upstream of or within, IMP PMID:18843050
- KIS1: acts upstream of or within, IMP PMID:20140194
- KRE30 (ATP-binding cassette family ATPase): acts upstream of or within, IMP PMID:17604452
- KRE5: acts upstream of or within, IMP PMID:15590817
- KSP1: acts upstream of or within, IMP PMID:17604452
- LAP4: acts upstream of or within, IMP PMID:17604452
- LAS1: acts upstream of or within, IMP PMID:17604452
- LCB2: acts upstream of or within, IMP PMID:17604452
- LEU4 (2-isopropylmalate synthase): acts upstream of or within, IMP PMID:17604452
- MAD2: acts upstream of or within, IMP PMID:17604452
- MAK21: acts upstream of or within, IMP PMID:17604452
- MDR1: acts upstream of or within, IMP PMID:22615278; IMP PMID:8891134; IMP PMID:11709317; IMP PMID:15328097; 5 more
- MET1: acts upstream of or within, IMP PMID:17604452
- MET16: acts upstream of or within, IMP PMID:17604452
- MGM101: acts upstream of or within, IMP PMID:17604452
- MIG1: acts upstream of or within, IMP PMID:20041210
- MIG2: acts upstream of or within, IMP PMID:20041210
- MKC1: acts upstream of or within, IMP PMID:16304189; IMP PMID:20140194
- MKK2: acts upstream of or within, IMP PMID:20140194
- MNL1 (Mnl1p): acts upstream of or within, IMP PMID:20041210
- MNN23: acts upstream of or within, IMP PMID:17604452
- MNN9: acts upstream of or within, IMP PMID:10601199
- MOB2: acts upstream of or within, IMP PMID:18843050
- MRE11: acts upstream of or within, IMP PMID:17965250
- MRR1: acts upstream of or within, IMP PMID:17983269; IMP PMID:18577180; IMP PMID:22615278; IGI with CGD:CAL0000532 PMID:17983269
- MRR2: acts upstream of or within, IMP PMID:20041210
- MRT4 (Mrt4p): acts upstream of or within, IMP PMID:17604452
- MSI3: acts upstream of or within, IMP PMID:22713118
- NAG3: acts upstream of or within, IMP PMID:12076781; IMP PMID:17604452; IGI with CGD:CAL0005382 PMID:12589826
- NAG4: acts upstream of or within, IMP PMID:12076781; IMP PMID:17604452; IGI with CGD:CAL0006619 PMID:12589826
- NAG6: acts upstream of or within, IMP PMID:12076781
- NAT2: acts upstream of or within, IMP PMID:17604452
- NCB2: acts upstream of or within, IMP PMID:21856931
- NCP1: acts upstream of or within, IMP PMID:17604452
- NDT80: acts upstream of or within, IMP PMID:15561818; IMP PMID:20041210
- NIP1 (translation initiation factor eIF3 subunit c): acts upstream of or within, IMP PMID:17604452
- NOC2: acts upstream of or within, IMP PMID:17604452
- NOC4: acts upstream of or within, IMP PMID:17604452
- NOG1: acts upstream of or within, IMP PMID:17604452
- NOP14: acts upstream of or within, IMP PMID:17604452; IMP PMID:19623926
- NOP4: acts upstream of or within, IMP PMID:17604452
- NRG1 (Nrg1p): acts upstream of or within, IMP PMID:20041210
- NUM11: acts upstream of or within, IMP PMID:40531863
- OPT1: acts upstream of or within, IMP PMID:17604452
- OPT6: acts upstream of or within, IMP PMID:17604452
- ORC3: acts upstream of or within, IMP PMID:17604452
- ORM1 (sphingolipid homeostasis protein): acts upstream of or within, IMP PMID:17604452
- PCL1: acts upstream of or within, IMP PMID:22365851
- PDE2: acts upstream of or within, IMP PMID:15789349
- PDK2: acts upstream of or within, IMP PMID:17604452
- PDR16: acts upstream of or within, IMP PMID:16796687
- PDR17: acts upstream of or within, IMP PMID:17604452
- PES1: acts upstream of or within, IMP PMID:17604452
- PGA23: acts upstream of or within, IMP PMID:17604452
- PGA31: acts upstream of or within, IMP PMID:18765290
- PGA4: acts upstream of or within, IMP PMID:18765290
- PGA62: acts upstream of or within, IMP PMID:18765290
- PHR1: acts upstream of or within, IMP PMID:18765290
- PKC1: acts upstream of or within, IMP PMID:20140194
- PMC1: acts upstream of or within, IMP PMID:12753189
- PMT1: acts upstream of or within, IMP PMID:9694829; IMP PMID:15659169
- PMT2: acts upstream of or within, IMP PMID:15659169
- PMT4: acts upstream of or within, IMP PMID:15659169
- PMT6: acts upstream of or within, IMP PMID:10809683
- PPH3: acts upstream of or within, IMP PMID:22606354
- PPZ1: acts upstream of or within, IMP PMID:39709149
- PRR2: acts upstream of or within, IMP PMID:17604452
- PRS1: acts upstream of or within, IMP PMID:17604452
- PRT1: acts upstream of or within, IMP PMID:17604452
- PTC2: acts upstream of or within, IMP PMID:39908105
- PTC5: acts upstream of or within, IMP PMID:22882651
- PTK2: acts upstream of or within, IMP PMID:17604452
- RAD50: acts upstream of or within, IMP PMID:17965250
- RAD52: acts upstream of or within, IMP PMID:17965250
- RBP1: acts upstream of or within, IMP PMID:11600372
- RBT4: acts upstream of or within, IMP PMID:17604452
- REP1: acts upstream of or within, IMP PMID:19527793
- RHB1 (putative GTPase): acts upstream of or within, IMP PMID:19095072
- RHO1: acts upstream of or within, IMP PMID:17604452
- RIM101: acts upstream of or within, IMP PMID:17005841; IMP PMID:20041210; IMP PMID:37888991
- RIM13: acts upstream of or within, IMP PMID:37888991
- RIM9: acts upstream of or within, IMP PMID:37888991
- RLM1: acts upstream of or within, IMP PMID:16552442; IMP PMID:20041210; IMP PMID:21666076
- RLP24: acts upstream of or within, IMP PMID:17604452
- ROA1: acts upstream of or within, IMP PMID:29158264; IMP PMID:26975389
- RPF2: acts upstream of or within, IMP PMID:17604452
- RPG1A: acts upstream of or within, IMP PMID:17604452
- RPL17B: acts upstream of or within, IMP PMID:17604452
- RPN8: acts upstream of or within, IMP PMID:17604452
- RRP6 (exosome nuclease subunit): acts upstream of or within, IMP PMID:17604452
- RRP9: acts upstream of or within, IMP PMID:17604452
- RRS1: acts upstream of or within, IMP PMID:17604452
- RTA2 (phospholipid-translocating ATPase): acts upstream of or within, IMP PMID:18601908; IMP PMID:19002381
- RTA3: acts upstream of or within, IMP PMID:38860767
- SAS10: acts upstream of or within, IMP PMID:17604452
- SEC20: acts upstream of or within, IMP PMID:11114899
- SEC4: acts upstream of or within, IMP PMID:17604452
- SEC7: acts upstream of or within, IMP PMID:17604452; IMP PMID:19623926
- SEN2: acts upstream of or within, IMP PMID:17604452
- SFL1 (Sfl1p): acts upstream of or within, IMP PMID:20041210
- SGT1: acts upstream of or within, IMP PMID:17604452; IMP PMID:22970302
- SIP3: acts upstream of or within, IMP PMID:20140194
- SIT1: acts upstream of or within, IMP PMID:15616301
- SLA1: acts upstream of or within, IMP PMID:39464835
- SLP2 (Slp2p): acts upstream of or within, IGI with CGD:CAL0000186897 PMID:39641539
- SLP3: acts upstream of or within, IGI with CGD:CAL0000178434 PMID:39641539
- SMF12: acts upstream of or within, IMP PMID:38380913
- SMI1: acts upstream of or within, IMP PMID:21666076
- SNF7: acts upstream of or within, IMP PMID:17005841
- SNG3: acts upstream of or within, IMP PMID:17604452
- SOG2: acts upstream of or within, IMP PMID:18843050
- SPT7: acts upstream of or within, IMP PMID:17604452
- SRV2: acts upstream of or within, IMP PMID:14506030
- SSB1 (Hsp70 family ATPase): acts upstream of or within, IMP PMID:39908105
- SSN6: acts upstream of or within, IMP PMID:20041210
- SSR1 (Ssr1p): acts upstream of or within, IMP PMID:18765290
- STP1 (Stp1p): acts upstream of or within, IMP PMID:20041210
- STP2: acts upstream of or within, IMP PMID:22365851
- SUV3: acts upstream of or within, IMP PMID:15813744
- SWE1: acts upstream of or within, IMP PMID:20140194
- SWI1: acts upstream of or within, IMP PMID:17604452
- TAC1: acts upstream of or within, IMP PMID:15590837; IMP PMID:20086148; IDA PMID:37502396
- TAF19: acts upstream of or within, IMP PMID:17604452
- TAF4: acts upstream of or within, IMP PMID:17604452
- TAF60: acts upstream of or within, IMP PMID:17604452
- TEA1: acts upstream of or within, IMP PMID:20041210
- TIF11: acts upstream of or within, IMP PMID:17604452
- TIF34: acts upstream of or within, IMP PMID:17604452
- TIP1: acts upstream of or within, IMP PMID:17604452
- TLO1: acts upstream of or within, IGI PMID:39121069
- TLO11: acts upstream of or within, IGI PMID:39121069
- TOR1: acts upstream of or within, IMP PMID:11600372
- TPK1: acts upstream of or within, IMP PMID:20140194
- TPO3: acts upstream of or within, IMP PMID:17604452
- TPO5: acts upstream of or within, IMP PMID:17604452
- TRA1: acts upstream of or within, IMP PMID:37889998; IMP PMID:34849885
- TSC2 (Tsc2p): acts upstream of or within, IMP PMID:19095072
- TUB1: acts upstream of or within, IMP PMID:17604452
- TUB2: acts upstream of or within, IMP PMID:17604452
- TUP1: acts upstream of or within, IMP PMID:20041210
- UPC2: acts upstream of or within, IMP PMID:20041210; IDA PMID:37791798
- UTP15: acts upstream of or within, IMP PMID:17604452
- UTP20: acts upstream of or within, IMP PMID:17604452; IMP PMID:19623926
- UTP5: acts upstream of or within, IMP PMID:17604452
- VID27: acts upstream of or within, IMP PMID:17604452
- VPS28: acts upstream of or within, IMP PMID:17005841
- VPS34: acts upstream of or within, IMP PMID:20140194
- YCK2: acts upstream of or within, IMP PMID:20140194
- YPT1: acts upstream of or within, IMP PMID:17604452
- YPT31: acts upstream of or within, IMP PMID:17604452
- YUH2: acts upstream of or within, IMP PMID:17604452
- ZCF29: acts upstream of or within, IMP PMID:20041210
- ZCF3: acts upstream of or within, IMP PMID:20041210
- ZCF31 (Zcf31p): acts upstream of or within, IMP PMID:20041210
- ZCF9 (Zcf9p): acts upstream of or within, IMP PMID:17604452

Further genes annotated to more specific terms (3):
FOX3 POT1 POT1-2

GO term: cellular response to xenobiotic stimulus
Any process that results in a change in state or activity of a cell (in terms of movement, secretion, enzyme production, gene expression, etc.) as a result of a stimulus from a xenobiotic, a compound foreign to the organism exposed to it. It may be synthesized by another organism (like ampicilin) or it can be a synthetic chemical.
Identifier: GO:0071466
Parent terms: is a response to xenobiotic stimulus; is a cellular response to chemical stimulus
Child terms with annotated genes: xenobiotic metabolic process (4)
